# UGGAGGU

Organism: Mus musculus
Source: miEAA, miRBase Seed family mature

microRNAs (1):
- mmu-miR-1843b-5p
